branched-chain-amino-acid:2-oxoglutarate transaminase activity
Gallus gallus, Gene Ontology annotations

Catalysis of the reaction: a branched-chain amino acid (L-leucine, L-isoleucine and L-valine) + 2-oxoglutarate = L-glutamate + a 2-oxocarboxylate derived from the branched-chain amino acid.

Identifier: GO:0004084
Synonyms: branched-chain amino acid aminotransferase activity; branched-chain-amino-acid transaminase activity
Parent terms: is a amino acid transaminase activity
Child terms with annotated genes: L-leucine:2-oxoglutarate transaminase activity (1); L-valine:2-oxoglutarate transaminase activity (1); L-isoleucine:2-oxoglutarate transaminase activity (1)
Aspect: molecular function
Evidence codes: IEA electronic annotation

Genes annotated directly (1):
- BCAT1 (branched chain amino acid transaminase 1): enables, IEA
